GO term: negative regulation of intracellular protein transport
Species: Danio rerio
Database: Gene Ontology annotations
Description: Any process that decreases the frequency, rate or extent of the directed movement of proteins within cells.
Identifier: GO:0090317
Parent terms: is a negative regulation of intracellular transport; is a regulation of intracellular protein transport; is a negative regulation of protein transport
Regulates: negatively regulates intracellular protein transport
Child terms with annotated genes: negative regulation of protein import into nucleus (1); negative regulation of endosome to plasma membrane protein transport (1)
Aspect: biological process
Evidence codes: IMP mutant phenotype

Genes annotated directly (1):
- cep131 (centrosomal protein 131): involved in, IMP PMID:24550735

Further genes annotated to more specific terms (2):
- aldh7a1 (aldehyde dehydrogenase 7 family, member A1)
- nkd1 (NKD inhibitor of WNT signaling pathway 1)
